cerebellar granule cell to Purkinje cell synapse
Gallus gallus, Gene Ontology annotations

A synapse of a granule cell fiber onto the dendrites of a Purkinje cell in cerebellum.

Identifier: GO:0150048
Synonyms: cerebellar parallel fiber to Purkinje cell synapse
Parent terms: is a asymmetric, glutamatergic, excitatory synapse
Aspect: cellular component
Evidence codes: IEA electronic annotation

Genes annotated directly (1):
- YWHAH (tyrosine 3-monooxygenase/tryptophan 5-monooxygenase activation protein eta): is active in, IEA
